GO0002070 epithelial cell maturation
Rattus norvegicus, miEAA, miRWalk GO mature

microRNAs (1):
- rno-miR-1-3p
